Sodium
Homo sapiens, Enrichr library PhenGenI Association 2021

Set type: genes mapped to variants associated with a trait
Resource: https://www.ncbi.nlm.nih.gov/gap/phegeni

Genes (174):
ACYP2, AK5, ANO2, ANP32AP1, APBB1IP, ARHGAP42, ASS1P14, ATG5, ATP6V1G1P7, BIN1, C10orf90, C1D, CA8, CACHD1, CCDC59, CCL20, CD180, CECR2, CHN2, CNTN5, COL28A1, COX6CP4, CPED1, CPM, CPSF6,
CRYBG1, CRYGA, CSMD1, CTSB, CYLC2, DNAH8, DOCK1, DYNLRB2, ECE1, ELMOD1, ENPP7P4, ENTPD6, ERICH1, ETAA1, ETS1, FAM43A, FDFT1, FTH1P5, GAD2, GATA3-AS1, GEMIN5, GRAMD2B, GRB14, GYPC, HCG21,
HDAC9, HELB, HMGB1P29, HNRNPA3P1, HSPA9P2, HSPE1P20, HVCN1, IL12RB1, ING3, INSC, IRAK1BP1, ITGA1, KCND3, KCNN3, KDM4B, KIRREL3-AS3, KRT18P16, KRT18P4, KYNU, LARGE1, LETR1, LHFPL3, LINC00398, LINC00545, LINC00619,
LINC00701, LINC00924, LINC01550, LINC02393, LINC02914, LNX1, LOC101927066, LOC101927896, LOC340512, LONRF1, LPL, MAF, MAPK10, MAST4, MC4R, ME2P1, MED13L, MED6P1, MEI4, METTL25, MGAT5, MIR302F, MIR4510, MIR548F2, MIR8067,
MS4A15, MTMR6, MUCL3, NCKAP5, NFIB, NPAS2, NPM1P11, NR5A2, NTN1, NUDT15P1, NUP58, PCDH18, PCDH7, PCED1CP, PDCL3P7, PDK1P1, PFKP, PGAM1P13, PKD1L1, PLA2G4E, PPP1R11P1, PPTC7, PRELID1P4, PRPF38AP1, RCOR3,
RNA5SP275, RNY5P3, RPA2P3, RPL28P1, RPL30P9, RPS15AP20, RPS16P3, RPS18P10, RPS23P2, RPS25P2, RPS3AP23, RPS3AP49, RPSAP37, SFTA2, SHB, SLC10A2, SLC18A1, SLC25A24, SMIM21, SNAI1, SNRPCP11, SNRPGP8, SOX1, SOX6, SYNPR,
SYT10, TCL1A, TEX29, THSD7A, TMX4, TNFSF15, TNFSF8, TRI-TAT2-1, TSPYL6, TUNAR, UBA52P7, UBE2U, UBL5P3, VARS2, VAV3-AS1, VN1R55P, VN1R57P, VSX1, VTI1A, XXYLT1, ZFP36L2, ZNF346, ZNF516, ZYG11AP1
